fusogenic activity
Sus scrofa, Gene Ontology annotations

The activity of joining two lipid bilayers to form a single membrane.

Identifier: GO:0140522
Parent terms: is a molecular_function
Child terms with annotated genes: SNAP receptor activity (33); GTPase-dependent fusogenic activity (2)
Aspect: molecular function
Evidence codes: IEA electronic annotation

Genes annotated directly (3):
- STX11 (syntaxin 11): contributes to, IEA
- VAMP4 (vesicle associated membrane protein 4): contributes to, IEA
- VAMP8 (vesicle associated membrane protein 8): contributes to, IEA

Further genes annotated to more specific terms (32):
BET1L, STX3, STX1B, GOSR2, STX2, ATL1, STX7, STX4, VTI1A, VTI1B, A0A8W4FLU3, GOSR1, USE1, VAMP3, STX16, STX12, STX5, STX18, BET1, SNAP29, VAMP2, STX1A, STX10, BNIP1, STX17,
VAMP7, SEC22B, ATL2, STX19, SNAP25, YKT6, SNAP23
